Organism: Mus musculus (genes given as human orthologs)
Source: Harmonizome dataset MPO Gene-Phenotype Associations
Set type: phenotype
Association: gene-phenotype associations from phenotyping studies of knockout mice
Measurement: association by various assays depending on phenotype

Genes (60):
ABCA12 ABCA3 ADGRF5 BID BMPER CAV1 CBY1 CCN2 CEBPA CITED2 CMKLR1 CSF2 CYP1A2 DHCR7 DKC1 EGFR EPAS1 ERRFI1 FSTL1 GLI2 HBEGF HCK HOPX HOXA5 HPS1
HSD11B1 HSPA5 IGF1 LHX4 LIPA LRRK2 LYST LYZ MAPK6 NABP2 NDST1 NFIB NKX2-1 NOS3 NPAS3 NPC1 NPC2 NR3C1 PDGFA PDPN PTGES3 PTHLH RAB38 S1PR3 SFTPA1
SFTPB SFTPC SFTPD SNX5 TCF21 TGFB3 TMEM38B TRIP11 TRPS1 WNT7B

Gene set: abnormal pulmonary alveolar parenchyma morphology
any structural anomaly of the distinguishing cell types of the lung alveolar tissue, including pulmonary epithelial cells (pneumocytes), alveolar capillary endothelial cells, interstitial cells (fibroblasts) and alveolar macrophages (Mammalian Phenotype Ontology, MP_0010901)
Link: http://www.informatics.jax.org/searches/Phat.cgi?id=MP:0010901
